Organism: Sus scrofa
Source: Gene Ontology annotations
Aspect: biological process
Evidence codes: IEA electronic annotation

Genes annotated directly (1):
- EGLN1 (egl-9 family hypoxia inducible factor 1): involved in, IEA

GO term: negative regulation of hypoxia-inducible factor-1alpha signaling pathway
Any process that stops, prevents or reduces the frequency, rate or extent of hypoxia-inducible factor-1alpha signaling pathway.
Identifier: GO:1902072
Synonyms: down regulation of HIF1alpha pathway; down regulation of hypoxia-inducible factor-1alpha signaling pathway; down regulation of hypoxia-inducible factor-1alpha signalling pathway; down-regulation of HIF1alpha pathway; down-regulation of hypoxia-inducible factor-1alpha signaling pathway; down-regulation of hypoxia-inducible factor-1alpha signalling pathway
Parent terms: is a negative regulation of cellular response to hypoxia; is a regulation of hypoxia-inducible factor-1alpha signaling pathway; is a negative regulation of intracellular signal transduction
Regulates: negatively regulates hypoxia-inducible factor-1alpha signaling pathway
